# 7-DIETHYLAMINO-4-METHYLCOUMARIN

Organism: Homo sapiens
Source: DSigDB
Evidence: PubChem bioassay activity

Targets (12):
- AHR (aryl hydrocarbon receptor): AhR Potency (uM) 17.2289 uM
- THRB (thyroid hormone receptor beta): Potency 22.3872 uM
- GFER (growth factor, augmenter of liver regeneration)
- HSPB1 (heat shock protein family B (small) member 1): Potency 13.9138 uM
- NR1I2 (nuclear receptor subfamily 1 group I member 2): Potency 14.1254 uM
- GMNN (geminin DNA replication inhibitor): Potency 25.929 uM
- VDR (vitamin D receptor): Potency 44.6684 uM
- NFE2L2 (NFE2 like bZIP transcription factor 2): Potency 37.578 uM
- KLK7 (kallikrein related peptidase 7)
- AR (androgen receptor): AR Potency (uM) 4.32771 uM; Potency 15.4803 uM; Potency 24.5442 uM; Potency 30.6379 uM
- ATM (ATM serine/threonine kinase): Potency 31.6228 uM
- HIF1A (hypoxia inducible factor 1 subunit alpha): Potency 44.6684 uM
